Organism: Homo sapiens
Source: ChEA3 tissue library, lymphatic
Content: genes co-expressed with the factor in samples of this tissue

Co-expressed genes (300):
NR2C2, KLF7, SOS2, TBC1D15, ATXN1, ELK4, DENND11, SCAF8, MORN3, NR3C1, SMCR8, STX11, SAP30L, ZNF208, ZBTB4, ZBTB39, CAPN7, STAT5B, EFCAB13, BRWD3, TM2D1, SSH2, DAPP1, RNF24, KPNA4,
KLC1, ASB1, ZNF14, PIKFYVE, C17orf67, ZBTB7A, PRDM11, EVI5, NLRP6, CTC1, IGHV3-74, CHST11, JHY, RCOR1, TENT5C, FBXW2, RBSN, UBE4B, SMCHD1, NSMCE3, KIAA0232, IL6STP1, MTHFR, NIN, FPR2,
FOXK1, DENND5B, PAFAH1B1, C19orf44, PANK2, BCL7B, SEMA4D, DDI2, ELF1, HECA, AFF1, CCDC93, MIGA1, YTHDC2, NPM1P14, ETS1, CEP120, SLC9B1, DDHD2, ZZEF1, TBL1X, TMEM268, MARF1, EXD1, SETD1B,
LRFN1, SNURF, ZNF296, SRSF8, MAP4K5, ZNF395, RNF38, PILRA, LITAF, TMEM170B, ING1, PCF11, MEPCE, COL19A1, ZC3HAV1, ATP11C, PIK3CA, NFATC2, ZNF516, BAZ2A, SCAND3, HGF, SMAP2, AAK1, ZNF821,
CTD-2319I12.10, C3orf70, MAP3K2, FTH1P20, SFT2D3, NLRP12, USP27X, KCNG4, ETV6, ASB16, PAQR8, HES7, AC007040.11, RERE, TBX19, POLR2CP1, APAF1, CRYBG1, ISM1, SULT1B1, CUL3, DENND4A, FOXJ2, PCGF5, RP11-212P7.1,
SETP5, IGKV3-7, TMEM170A, PPARA, CDC5L, MS4A6A, PSPN, NOTO, DKC1, RC3H2, L3MBTL4, PNRC1, FTH1P10, TNRC6A, ZBTB24, CSKMT, GNRHR2, TRO, BICD2, RP11-472B18.1, CNR2, DUSP8P5, CCNJ, MS4A6E, ZNRF2,
RASSF2, TLR6, USP42, ASB18, AC004980.7, STIMATE, TMEM107, CBX3P9, SEC22C, SIDT1, ZC3H12D, RP11-701H24.9, TUBBP2, HTT, CRIPTOP6, MRO, RPL23A, CPEB3, AP5B1, CRIPTOP5, EEF1A1P5, ZMYM2, MPRIPP1, ZNF554, CSF2RA,
TNRC6B, TMEM106A, IGHV3-23, CREBRF, KDM6B, RP11-117N2.2, MTSS1, IQSEC1, FAM107B, NUAK2, SAV1, ZNF331, TGIF2-RAB5IF, GCA, FCHO2, IQCN, RP11-46A10.6, REM2, STMN1P1, LNX2, FADS6, USP12, PFKFB3, RP11-536C10.12, PDILT,
RP11-261C10.8, AGO3, SLC12A6, CTD-2561J22.3, TP53BP2, PMP2, MEMO1P1, FABP5P11, NOL9, KRT8P31, RP11-326E7.1, IGHV2-70, FTH1P11, ZFYVE9P1, DNAAF8, GPCPD1, C1orf52, REL, MGAT5, CDK13, SAMD8, TBC1D3JP, TCEAL6, PUDPP2, RP13-383K5.4,
ARHGAP12, RARB, DNM3, PPP1R16B, ANKRD33B, ZNF514, RP11-540D14.8, NAP1L1P2, AC108868.3, FAM74A4, AC068522.4, RPRD2, KAT6A, UNC93B3, CBX3P1, RAB30, THRAP3P1, RBM43, SIDT2, OR14K1, PPTC7, MECP2, PRKCE, RPL21, ZNF675,
PABIR3, TXNDC16, RP5-877J2.1, RP11-397G5.2, RPL13AP25, RP11-514O12.4, GPR155, VDAC1P4, CTC-329H14.1, JADE2, TAF8, ATP8B5P, GNPTAB, FSD2, ZNF835, TESK1, RPL7P21, CH17-260O16.1, BOD1L1, CBL, POU2F1, AEBP2, RP11-100N21.1, TBC1D9, AC024592.12,
EFL1P1, IGHV1OR15-3, HK2P1, LFNG, RPL26P19, TEP1, ANKUB1, BUD13P1, POU6F1, UST, YWHAZP3, RAPGEF1, FBXL20, KHNYN, YPEL1, KLHL36, MYL10, MLANA, RC3H1, TP53I11, MBP, TMEM131, IGHV3-62, NTAN1, KDM7A

Transcription factor: FOXO1 (forkhead box O1)
